GOBP_POSITIVE_REGULATION_OF_EPITHELIAL_CELL_DIFFERENTIATION
Homo sapiens, MSigDB 2026.2.Hs, GO biological process

positive regulation of epithelial cell differentiation

Exact source: GO:0030858

Members (68):
MACROH2A2 NCOA3 BMP2 MIR21 KDF1 MIR199B BMP4 MIR99B ETV4 TP73 VEZF1 MIR204 BTG1 SULT2B1 CTNNB1 ZBED2 MESP1 GDNF MED1 SPRR5 PROM1 NKX6-1 TRIM16 DSG1 NME2
ALOX15B FOXN1 RPTOR IL13 MIR125B1 SOX9 VDR DSP ATOH8 FOXC1 NUMA1 FOXJ1 CYP27B1 IPO7 PRKCH LHX1 COPS3 TMEM100 BAD NOTCH1 MACROH2A1 MIR181B1 GDF2 CD24 ACVRL1
BMP6 KRT14 MIR200C PAX2 SERPINE1 MIR34A PKP1 PAX8 WFDC2 IL20 MIR150 RFX3 SFN MIR181A2 LEF1 SFRP4 FGF2 LIF
